# short-chain acyl-CoA dehydrogenase deficiency pathway

Organism: Rattus norvegicus
Source: Rat Genome Database Pathway Ontology annotations
Evidence codes: ISO sequence orthology

An autosomal recessive metabolic disease due to alteration in the fatty acid beta oxidation pathway.

Genes annotated directly: ISO from SMPDB (14):
Acaa2 Acadl Acadm Acads Acadsb Acadvl Acat1 Acsl1 Cpt1a Cpt2 Echs1 Gcdh Hadha Hadhb

Identifier: PW:0001667
Synonyms: ACADS deficiency pathway; SCADH deficiency pathway
Parent terms: is a inborn error of lipid metabolism pathway
